regulation of transcription from RNA polymerase II promoter by pheromones (GO:0046019)
Saccharomyces cerevisiae, YeastEnrichr library GO Biological Process 2018

Set type: genes annotated to a Gene Ontology biological process

Genes (14):
KAR4 PCC1 PLP2 PRR1 SUB1 STE12 DIG2 DIG1 YPL216W ISW2 CRZ1 ITC1 PRR2 PLP1
